negative regulation of cell differentiation
Mus musculus, miEAA, miRPathDB GO Biological process mature

microRNAs (5):
mmu-miR-135a-5p, mmu-miR-135b-5p, mmu-miR-2861, mmu-miR-3058-5p, mmu-miR-3078-5p
